GO term: positive regulation of CD8-positive, alpha-beta T cell differentiation
Species: Mus musculus
Database: Gene Ontology annotations
Description: Any process that activates or increases the frequency, rate or extent of CD8-positive, alpha-beta T cell differentiation.
Identifier: GO:0043378
Synonyms: positive regulation of CD8-positive T lymphocyte differentiation; positive regulation of CD8-positive T-cell differentiation; positive regulation of CD8-positive T-lymphocyte differentiation; positive regulation of CD8-positive, alpha beta T lymphocyte differentiation; positive regulation of CD8-positive, alpha beta T-cell differentiation; positive regulation of CD8-positive, alpha beta T-lymphocyte differentiation
Parent terms: is a regulation of CD8-positive, alpha-beta T cell differentiation; is a positive regulation of alpha-beta T cell differentiation; is a positive regulation of CD8-positive, alpha-beta T cell activation
Regulates: positively regulates CD8-positive, alpha-beta T cell differentiation
Aspect: biological process
Evidence codes: IDA direct assay; IMP mutant phenotype

Genes annotated directly (4):
- Nckap1l (NCK associated protein 1 like): involved in, IMP PMID:19015308
- Cbfb (core binding factor beta): involved in, IMP PMID:18258917
- Runx3 (runt related transcription factor 3): involved in, IMP PMID:18258917
- Runx1 (runt related transcription factor 1): involved in, IDA PMID:18258917
